PD094029
Homo sapiens, Probes & Drugs

Targets (4):
- ADORA1 (adenosine A1 receptor): biochemical pActivity 5.09; cellular pActivity 4.82
- ADORA2A (adenosine A2a receptor): biochemical pActivity 5.36
- ADORA2B (adenosine A2b receptor): cellular pActivity 5.86
- MAPT (microtubule associated protein tau): biochemical pActivity 5.3
